Organism: Homo sapiens
Source: ChEA3 tissue library, retina
Content: genes co-expressed with the factor in samples of this tissue

Co-expressed genes (300):
SPAAR, MTND5P15, MTND6P24, RP11-231P20.2, NXPE2P1, OR8S1, RP11-567M21.3, MTCYBP28, SIGLEC14, TVP23CP1, BSND, MTND6P8, MTCO3P8, ANP32CP, CAPN8, HNRNPA3P15, OR52N3P, HSPD1P9, IL40, AIRE, MTCO3P35, NLRP13, MTND2P19, OR10W1, OR7E41P,
SLC22A24, RP11-1299A16.1, OR6U2P, LILRB2, XAGE1B, NLRP4, MTCYBP20, RASGRP4, MTND6P9, MTATP6P18, RP11-530I17.2, RP11-89B16.2, CPO, OR7E1P, IL9, CXCR2, TAS2R16, DNASE2B, RP11-665E10.1, MLIP, RP11-417D4.1, OR10J4, RPL21P123, RP11-795A2.3, MTCYBP1,
LBP, AIFM1P1, OR9I1, RP11-521C20.1, NDUFB9P3, RP11-104H15.12, RP11-795A2.2, OR8J2, IGKV3D-25, MTCO1P23, OR1D5, PRORY, RP11-193H5.7, AC008834.2, AC090955.5, HNRNPH1P1, TMEM267, ADIPOR1P1, BNIP3P2, HMGB3P26, FANCD2OS, SPATA31C2, SDCBPP1, AC012454.4, RP11-597G23.1,
MTND4LP26, CTD-2356P16.6, OR9Q2, OR4D10, WFDC3, SERPINB8P1, AMY1C, OR8Q1P, RP11-632K21.6, IGKV2D-23, CYP2C59P, MTND4LP20, RP11-68D16.2, GSTA7P, RP11-728L1.1, RP11-512G4.1, MTCO1P35, RP11-321E2.6, RP11-618I10.1, RP11-148O7.2, ZNF733P, MTND1P31, MTND5P33, OFD1P15Y, MRPL57P3,
RP11-84O12.3, ASS1P4, TAAR3P, CRPP1, RP1-69B13.2, MTND6P18, OR56B2, CYCSP30, ERHP2, POU2F3, OR2T4, RP11-572H4.1, MUC7, AKR1C7P, OR4C48P, SLAMF1, CSN1S2AP, OR6C66P, ALOXE3, RPL30P6, RP11-58O3.1, SHCBP1L, PGBD4P1, HTR3C, AC114783.1,
OR8B4, CTD-2127O16.2, MAP3K19, RP11-515C16.7, SERPINA7, TRAV14DV4, MTND4P18, CTD-2218K11.3, MTCO1P6, KRT18P59, RP11-681L4.2, WFDC9, CYP4A22, LINC02694, TACR2, BTBD7P2, NXPE4, PAX4, ADAM3A, ICE2P2, RP11-531F16.3, MTATP6P14, RP11-417J1.3, TXK, OR7K1P,
MTND4LP18, OR5AL2P, KIR3DL2, CENPUP1, CYP4A27P, OR51N1P, RP11-318I4.2, TLR8, KCNK18, RP11-118E9.1, ZBTB3, OR6C4, CATSPERG, RP11-1217F2.9, HMGB3P3, DBIL5P2, MTCO1P45, NDUFB4P11, TUBB4BP4, LY9, CSF3R, RP11-267C16.2, HTR3E, RUFY4, MTND4P29,
OR4A48P, RP11-38O23.4, DEFB121, OR10J6P, MTATP6P3, CYP3A54P, CSNK1A1P1, RP11-468N14.6, RP11-744K17.8, GLUD1P4, RP11-529O20.2, TMC1, DPRXP3, MTND5P25, GSTA6P, SNRPD2P2, PRSS3P1, ZNF683, OR7E160P, HSPD1P5, RPL5P21, RP11-341G5.2, OR6K6, HSD3B2, RANP9,
RPS3AP50, GSTA11P, AP000648.3, RP11-368J21.3, RP11-313I2.6, RP11-375A20.1, CUBNP1, IRF5P1, RP11-362B23.1, CCDC175, CDY3P, HNRNPA3P16, ARMC3, HNF4GP1, TMEM97P2, TGM4, NLRP5, KRTAP25-1, RPS4Y2, ABCG8, SLC25A35, DEFB127, KCTD9P3, OACYLP, UGT2B25P,
RP11-356M17.1, MTATP6P23, OR5BS1, TRBV15, CTC-429C10.7, OR4P1P, TOMM22P1, SPATA16, CFAP53P1, RANP7, MTND3P12, RP11-1396O13.14, CTBP2P1, RP11-618I10.2, GCSAML, AC018865.11, RP11-93I21.2, RP11-355I22.8, OR5M12P, RP11-609L3.2, RP11-522B15.6, OR51E1, WFDC8, FAM90A24, RP11-80F22.16,
POLR2CP1, ENSAP3, IL9RP2, RP11-404E12.1, AC108938.3, HTR5BP, EEF1GP4, RP3-522P13.2, HYPK, CTD-2593A12.3, RP11-188P8.3, SLC25A53, DGAT2L6, KRT18P57, OR8U3, RP11-575G13.3, OR5AK1P, CTD-3145H4.1, RNASE11, AOX3P, RXFP2, AHCYP7, MROH3P, OR8H3, SPDYE21,
GOLGA8UP, RP11-1267H10.4, C8B, RPL7L1P3, WBP1LP1, TSPY12P, TPM3P2, MTATP6P11, CXorf65, RP11-360A9.3, RP1-272E8.2, MTCO1P4, LYZ, RP11-203I2.2, OR10K1, IGKV3OR22-2, RP11-74M13.6, RP11-200A13.1, NUTF2P5, EVI2B, AK6P1, AC012075.1, RP11-74M13.5, CPN1, RP11-332E19.1

Transcription factor: HNF1A (HNF1 homeobox A)
